positive regulation of ovarian follicle development
Mus musculus, Gene Ontology annotations

Any process that activates or increases the frequency, rate or extent of ovarian follicle development.

Identifier: GO:2000386
Parent terms: is a positive regulation of developmental process; is a regulation of ovarian follicle development
Regulates: positively regulates ovarian follicle development
Aspect: biological process
Evidence codes: IDA direct assay; IMP mutant phenotype; ISO sequence orthology

Genes annotated directly (5):
- Src (src proto-oncogene, non-receptor tyrosine kinase): involved in, ISO
- Zp3 (zona pellucida glycoprotein 3): involved in, IMP PMID:15579591; IDA PMID:18667753
- Ptger4 (prostaglandin E receptor 4 (subtype EP4)): involved in, ISO
- Mfn2 (mitofusin 2): involved in, ISO
- Rac1 (Rac family small GTPase 1): involved in, IMP PMID:27050391
